Organism: Mus musculus
Source: MSigDB 2026.2.Mm, Mammalian Phenotype Ontology

Members (11):
Sox2 Foxc2 Sall3 Bmp7 Tbx1 Foxf2 Cdkn1c Tshz1 Esrp1 Hoxa3 Ednrb

Gene set: MP_ABNORMAL_SOFT_PALATE_MORPHOLOGY
any structural anomaly of the musculomembranous fold that partly separates the mouth and pharynx, located behind the hard palate in the adult
Exact source: MP:0003154
